iModulon: LiuR/TyrR/Purine iModulon
Species: Vibrio natriegens ATCC 14048
Database: iModulonDB, dataset precise104
Regulator: LiuR
Function: Branched-chain amino acid degradation
Category: Amino acid
Overlap with the known regulon: precision 46%, recall 63%
Method: independent component analysis of an RNA expression compendium
Expression variance explained: 2.88%

Member genes:
- PN96_RS18645: ornithine cyclodeaminase [Amino acid transport and metabolism]
- liuE (PN96_RS19280): hydroxymethylglutaryl-CoA lyase [Amino acid transport and metabolism]
- liuD (PN96_RS19285): acetyl/propionyl/methylcrotonyl-CoA carboxylase subunit alpha [Lipid transport and metabolism]
- PN96_RS05950: transcriptional initiation protein Tat [Function unknown]
- PN96_RS05955: molecular chaperone [Function unknown]
- hmgB (PN96_RS06760): maleylacetoacetate isomerase [Post-translational modification, protein turnover, and chaperones]
- hmgC (PN96_RS06765): fumarylacetoacetate hydrolase family protein [Secondary metabolites biosynthesis, transport, and catabolism]
- hmgA (PN96_RS06770): homogentisate 1,2-dioxygenase [Secondary metabolites biosynthesis, transport, and catabolism]
- hppD (PN96_RS06775): 4-hydroxyphenylpyruvate dioxygenase [Energy production and conversion]
- PsrA (PN96_RS07525): TetR family transcriptional regulator [Transcription]
- PN96_RS08775: aspartate aminotransferase family protein [Amino acid transport and metabolism]
- PN96_RS14500: CpxP family protein [Cell motility]
- PN96_RS15780: DUF1232 domain-containing protein [Function unknown]
- add (PN96_RS18020): adenosine deaminase [Nucleotide transport and metabolism]
- paaB (PN96_RS18915): 1,2-phenylacetyl-CoA epoxidase subunit B [Secondary metabolites biosynthesis, transport, and catabolism]
- paaJ (PN96_RS18925): phenylacetate-CoA oxygenase subunit PaaJ [Replication, recombination and repair]
- etfA (PN96_RS19145): FAD-binding protein [Energy production and conversion]
- etfB (PN96_RS19150): electron transfer flavoprotein subunit beta/FixA family protein [Energy production and conversion]
- etfD1 (PN96_RS19155): electron transfer flavoprotein-ubiquinone oxidoreductase [Energy production and conversion]
- livG (PN96_RS19160): ABC transporter ATP-binding protein [Amino acid transport and metabolism]
- fadD (PN96_RS19165): long-chain fatty acid--CoA ligase [Lipid transport and metabolism]
- livH (PN96_RS19170): branched-chain amino acid ABC transporter permease [Inorganic ion transport and metabolism]
- livM (PN96_RS19175): branched-chain amino acid ABC transporter permease [Intracellular trafficking, secretion, and vesicular transport]
- livK (PN96_RS19180): ABC transporter substrate-binding protein [Amino acid transport and metabolism]
- livF (PN96_RS19185): ABC transporter ATP-binding protein [Amino acid transport and metabolism]
- PN96_RS19190: AMP-binding protein [Coenzyme transport and metabolism]
- liuC (PN96_RS19290): enoyl-CoA hydratase/isomerase family protein [Lipid transport and metabolism]
- liuB (PN96_RS19295): methylcrotonoyl-CoA carboxylase [Lipid transport and metabolism]
- liuA (PN96_RS19300): isovaleryl-CoA dehydrogenase [Energy production and conversion]
- PN96_RS19305: MerR family DNA-binding transcriptional regulator [Transcription]
- ivdA2 (PN96_RS19310): thiolase family protein [Lipid transport and metabolism]
- ivdB2 (PN96_RS19315): CoA-acylating methylmalonate-semialdehyde dehydrogenase [Energy production and conversion]
- ivdC2 (PN96_RS19320): acyl-CoA dehydrogenase family protein [Energy production and conversion]
- ivdD2 (PN96_RS19325): enoyl-CoA hydratase [Lipid transport and metabolism]
- ivdE2 (PN96_RS19330): enoyl-CoA hydratase/isomerase family protein [Lipid transport and metabolism]
- ivdF (PN96_RS19335): 3-hydroxyisobutyrate dehydrogenase [Coenzyme transport and metabolism]
- ivdG2 (PN96_RS19340): SDR family oxidoreductase [Lipid transport and metabolism]
- betI (PN96_RS19345): transcriptional regulator BetI [Transcription]
- betB (PN96_RS19350): betaine-aldehyde dehydrogenase [Energy production and conversion]
- betA (PN96_RS19355): choline dehydrogenase [Energy production and conversion]
- PN96_RS19360: choline ABC transporter substrate-binding protein [Amino acid transport and metabolism]
- choW (PN96_RS19365): choline ABC transporter permease subunit [Inorganic ion transport and metabolism]
- choV (PN96_RS19370): choline ABC transporter ATP-binding protein [Amino acid transport and metabolism]
- PN96_RS21015: outer membrane protein transport protein [Lipid transport and metabolism]
- PN96_RS21215: efflux RND transporter periplasmic adaptor subunit [Cell wall/membrane/envelope biogenesis]
- PN96_RS21220: efflux RND transporter periplasmic adaptor subunit [Cell wall/membrane/envelope biogenesis]
- phhB (PN96_RS22785): 4a-hydroxytetrahydrobiopterin dehydratase [Coenzyme transport and metabolism]
- phhA (PN96_RS22790): phenylalanine 4-monooxygenase [Amino acid transport and metabolism]
